basal ganglia calcification, idiopathic, 6
Homo sapiens, GenCC gene-disease validity submissions

Identifier: MONDO:0014628

Genes (1):
- XPR1 (xenotropic and polytropic retrovirus receptor 1): moderate (autosomal dominant, Ambry Genetics); strong (autosomal dominant, Genomics England PanelApp); moderate (autosomal dominant, Illumina) PMID:25938945 PMID:27230854; strong (autosomal dominant, Labcorp Genetics (formerly Invitae)) PMID:25938945; 1 more
